# PMC5354678-oncotarget-08-10531-s008.xlsx-Chea Down PIK3Ca Altered T test-Unnamed 13

Organism: Homo sapiens
Source: Enrichr library Rummagene signatures
Set type: gene sets mined from supplementary tables of open-access papers
Resource: https://rummagene.com/

Labelled down (24):
SESTD1, LSR, LASP1, KRTCAP2, PHTF2, PLCXD1, DAG1, PPIA, NRM, MTA2, TLNRD1, TEAD1, NECTIN3, FAM89B, SLC26A6, SLC39A13, PLCG2, FHOD1, TLN1, ZDHHC3, MLXIP, FOXP4, SIGIRR, TRAM2

Study: PMC5354678
